Organism: Homo sapiens
Source: DisGeNET, all sources
Class: Neoplastic Process

Score 0.3 or more (116):
TP53, EGFR, ERBB2, MYC, ESR1, MUC2, PGR, ABL1, ALOX5, ALOX12B, APC, BIRC5, APOA1, APOE, AZGP1, CCND1, BCL2, CEACAM1, CA1, CA2, DDR1, CASP8, RUNX3, CDKN1C, CDKN2A,
CKB, CCN2, CTNNB1, CYP2A6, CYP2E1, CYP19A1, CYP26A1, DAPK1, ACE, DNMT1, EEF2, EGF, ENO1, ESR2, EFEMP1, FGF9, MTOR, GAST, GAGE1, GPX3, GRB7, HOXA10, HSPA8, HSPD1, ID3,
IFNA1, IL1B, CXCL8, KCNQ1, KDR, KRAS, KRT8, MET, MKI67, KMT2A, MMP14, MPP1, NFKB1, NOS3, NPPA, OGG1, PAWR, PCNA, PGAM1, PHB1, SERPINA1, PIK3CA, PLAU, PPARG, PRKD1,
PRL, PTEN, PTGER1, PTGS2, PTPN11, RARB, ROBO1, SMARCC1, SOD2, SPP1, STAT3, STAT5A, STK11, SYCP1, TCF7L2, TGFB1, TNF, TPM3, TYRP1, UGT2B17, VEGFA, NCOA3, ARID1A, TP63, TNFRSF10A,
NR1I2, SELENBP1, CYP7B1, MSLN, RAMP2, RASSF1, PYCARD, PLCE1, GMPR2, GHRL, KRT20, GKN1, KMT2C, HRH4, FAT4, VTI1A

Score below 0.1, mostly text-mined (17):
- PTCH1 (patched 1)
- APOC1 (apolipoprotein C1)
- BRCA2 (BRCA2 DNA repair associated)
- CDX2 (caudal type homeobox 2)
- ESD (esterase D)
- F9 (coagulation factor IX)
- HPGD (15-hydroxyprostaglandin dehydrogenase)
- LMNA (lamin A/C)
- MMP11 (matrix metallopeptidase 11)
- MUC6 (mucin 6, oligomeric mucus/gel-forming (gene/pseudogene))
- TAS2R38 (taste 2 receptor member 38)
- RET (ret proto-oncogene)
- SLC4A2 (solute carrier family 4 member 2)
- SPINK1 (serine peptidase inhibitor Kazal type 1)
- CCDC6 (coiled-coil domain containing 6)
- ARFIP2 (ARF interacting protein 2)
- MIR30A (microRNA 30a)

Disease: Adenocarcinoma, Tubular
UMLS: C0205645
